# prostaglandin D2 11-ketoreductase activity

Organism: Mus musculus
Source: Gene Ontology annotations
Aspect: molecular function
Evidence codes: ISO sequence orthology

Catalysis of the reaction: prostaglandin D2 + H+ + NADPH = 11-epi-prostaglandin F2alpha + NADP+.

Genes annotated directly: enables, ISO (9):
Akr1c12 Akr1c13 Akr1c14 Akr1c18 Akr1c19 Akr1c20 Akr1c21 Akr1c6 Akr1cl

Identifier: GO:0036131
Synonyms: PGD2 11-ketoreductase; prostaglandin 11-keto reductase
Parent terms: is a oxidoreductase activity, acting on the CH-OH group of donors, NAD or NADP as acceptor
